Transcription factor: Meics (Meiotic central spindle)
Species: Drosophila melanogaster
Database: TFLink, small- and large-scale evidence

Targets (39):
Ank2, Ank2-RH, Asator, CG10286, CG11138-RC, CG11504-RA, CG12065, CG12321, CG15407, CG15525, CG17260, CG1888, CG31367-RA, CG32017, CG32377-RA, CG42724, CG4440, dnc, Ercc1, Golgin245, Kif3C, MED17, MESR4, MESR4-RB, MFS12,
mRpL4, Msp300, Pits, PlexA, plexA-RB, RluA-1, RpL18A, RpS3A, SerRS, SMC2, Sox102F, spirit, tst, zetaTry
